Focal nodular hyperplasia of liver
Homo sapiens, Enrichr library DisGeNET

Set type: genes associated with a disease
Resource: https://www.disgenet.org

Genes (15):
ABCC3, ANGPT1, ANGPT2, APC, AR, CTNNB1, HNF1A, MDM2, NTS, SLC26A3, SLCO1B1, TEK, TM7SF2, TP53, VPS51
